# hereditary spastic paraplegia 88

Organism: Homo sapiens
Source: Rat Genome Database disease ontology annotations
Evidence codes: IAGP association of genotype and phenotype

A hereditary spastic paraplegia characterized by infantile or early childhood onset of lower limb spasticity that slowly progresses with variable severity that has material basis in heterozygous mutation in the KPNA3 gene on chromosome 13q14.2.

Genes annotated directly (1):
- KPNA3 (karyopherin subunit alpha 3): IAGP from ClinVar; IAGP from OMIM; IAGP from ClinVar PMID:25741868

Identifier: DOID:0070457
Synonyms: autosomal dominant spastic paraplegia 88; SPG88
Parent terms: is a autosomal dominant disease; is a hereditary spastic paraplegia
